Fyrol FR 2
Homo sapiens, DSigDB

Evidence: PubChem bioassay activity

Targets (4):
- AR (androgen receptor): Potency 38.6907 uM; Ratio Potency (uM) 40.2044 uM; Potency 43.6412 uM; Ratio Potency (uM) 47.1227 uM
- CYP19A1 (cytochrome P450 family 19 subfamily A member 1)
- ESR1 (estrogen receptor 1): Potency 54.941 uM; Ratio Potency (uM) 54.941 uM
- NR3C1 (nuclear receptor subfamily 3 group C member 1): Potency 21.7574 uM; Potency 30.8956 uM
